Phenotype: Temperature instability
Species: Homo sapiens
Database: Human Phenotype Ontology gene annotations
Description: Disordered thermoregulation characterized by an impaired ability to maintain a balance between heat production and heat loss, with resulting instability of body temperature.
Identifier: HP:0005968
Parent terms: is a Abnormality of temperature regulation

Genes with this phenotype in their diseases (44):
- NPAP1 (nuclear pore associated protein 1): Prader-Willi syndrome (OMIM:176270, occasional)
- SHQ1 (SHQ1, H/ACA ribonucleoprotein assembly factor): neurodevelopmental disorder with dystonia and seizures (OMIM:619922, 2/2)
- LMNB1 (lamin B1): Adult-onset autosomal dominant leukodystrophy (ORPHA:99027, occasional)
- FGF8 (fibroblast growth factor 8): Semilobar holoprosencephaly (ORPHA:220386, frequent); Midline interhemispheric variant of holoprosencephaly (ORPHA:93926, frequent); Lobar holoprosencephaly (ORPHA:93924, occasional); 1 more
- GAS1 (growth arrest specific 1): Semilobar holoprosencephaly (ORPHA:220386, frequent); Midline interhemispheric variant of holoprosencephaly (ORPHA:93926, frequent); Lobar holoprosencephaly (ORPHA:93924, occasional); 1 more
- MKRN3-AS1 (MKRN3 antisense RNA 1): Prader-Willi syndrome (OMIM:176270, occasional)
- FOXH1 (forkhead box H1): Semilobar holoprosencephaly (ORPHA:220386, frequent); Midline interhemispheric variant of holoprosencephaly (ORPHA:93926, frequent); Lobar holoprosencephaly (ORPHA:93924, occasional); 1 more
- MAGEL2 (MAGE family member L2): Schaaf-Yang syndrome (ORPHA:398069, frequent); Prader-Willi syndrome (OMIM:176270, occasional)
- SLC25A19 (solute carrier family 25 member 19): Amish lethal microcephaly (ORPHA:99742, frequent)
- DDC (dopa decarboxylase): aromatic L-amino acid decarboxylase deficiency (OMIM:608643)
- PTCH1 (patched 1): Semilobar holoprosencephaly (ORPHA:220386, frequent); Midline interhemispheric variant of holoprosencephaly (ORPHA:93926, frequent); Lobar holoprosencephaly (ORPHA:93924, occasional); 1 more
- SLC18A2 (solute carrier family 18 member A2): brain dopamine-serotonin vesicular transport disease (OMIM:618049, 1/1)
- GLI2 (GLI family zinc finger 2): Semilobar holoprosencephaly (ORPHA:220386, frequent); Midline interhemispheric variant of holoprosencephaly (ORPHA:93926, frequent); Lobar holoprosencephaly (ORPHA:93924, occasional); 1 more
- PLA2G6 (phospholipase A2 group VI): PLA2G6-related neurodegeneration, infantile-onset (ORPHA:35069, occasional)
- MYO1H (myosin IH): central hypoventilation syndrome, congenital, 2, and autonomic dysfunction (OMIM:619482, 1/3)
- SLC31A1 (solute carrier family 31 member 1): neurodegeneration and seizures due to copper transport defect (OMIM:620306, 2/2)
- MKRN3 (makorin ring finger protein 3): Prader-Willi syndrome (OMIM:176270, occasional)
- DLL1 (delta like canonical Notch ligand 1): Semilobar holoprosencephaly (ORPHA:220386, frequent); Midline interhemispheric variant of holoprosencephaly (ORPHA:93926, frequent); Lobar holoprosencephaly (ORPHA:93924, occasional); 1 more
- VPS11 (VPS11 core subunit of CORVET and HOPS complexes): leukodystrophy, hypomyelinating, 12 (OMIM:616683)
- PWRN1 (Prader-Willi region non-protein coding RNA 1): Prader-Willi syndrome (OMIM:176270, occasional)
- ZIC2 (Zic family zinc finger 2): Semilobar holoprosencephaly (ORPHA:220386, frequent); Midline interhemispheric variant of holoprosencephaly (ORPHA:93926, frequent); Lobar holoprosencephaly (ORPHA:93924, occasional); 1 more
- CRIPTO (cripto, EGF-CFC family member): Semilobar holoprosencephaly (ORPHA:220386, frequent); Midline interhemispheric variant of holoprosencephaly (ORPHA:93926, frequent); Lobar holoprosencephaly (ORPHA:93924, occasional); 1 more
- SPR (sepiapterin reductase): Dopa-responsive dystonia due to sepiapterin reductase deficiency (ORPHA:70594, frequent)
- SMC1A (structural maintenance of chromosomes 1A): Semilobar holoprosencephaly (ORPHA:220386, frequent)
- HERC2 (HECT and RLD domain containing E3 ubiquitin protein ligase 2): Prader-Willi syndrome (OMIM:176270, occasional)
- SHH (sonic hedgehog signaling molecule): Semilobar holoprosencephaly (ORPHA:220386, frequent); Midline interhemispheric variant of holoprosencephaly (ORPHA:93926, frequent); Lobar holoprosencephaly (ORPHA:93924, occasional); 1 more
- PLCH1 (phospholipase C eta 1): Alobar holoprosencephaly (ORPHA:93925, frequent)
- DISP1 (dispatched RND transporter family member 1): Semilobar holoprosencephaly (ORPHA:220386, frequent); Midline interhemispheric variant of holoprosencephaly (ORPHA:93926, frequent); Lobar holoprosencephaly (ORPHA:93924, occasional); 1 more
- STIL (STIL centriolar assembly protein): Semilobar holoprosencephaly (ORPHA:220386, frequent); Midline interhemispheric variant of holoprosencephaly (ORPHA:93926, frequent); Lobar holoprosencephaly (ORPHA:93924, occasional); 1 more
- CDON (cell adhesion associated, oncogene regulated): Semilobar holoprosencephaly (ORPHA:220386, frequent); Midline interhemispheric variant of holoprosencephaly (ORPHA:93926, frequent); Lobar holoprosencephaly (ORPHA:93924, occasional); 1 more
- ALG11 (ALG11 alpha-1,2-mannosyltransferase): ALG11-CDG (ORPHA:280071, occasional); ALG11-congenital disorder of glycosylation (OMIM:613661)
- PWAR1 (Prader Willi/Angelman region RNA 1): Prader-Willi syndrome (OMIM:176270, occasional)
- GALC (galactosylceramidase): Infantile Krabbe disease (ORPHA:206436, occasional)
- FGFR1 (fibroblast growth factor receptor 1): Semilobar holoprosencephaly (ORPHA:220386, frequent); Lobar holoprosencephaly (ORPHA:93924, occasional)
- SNORD115-1 (small nucleolar RNA, C/D box 115-1): Prader-Willi syndrome (OMIM:176270, occasional)
- NODAL (nodal growth differentiation factor): Semilobar holoprosencephaly (ORPHA:220386, frequent); Midline interhemispheric variant of holoprosencephaly (ORPHA:93926, frequent); Lobar holoprosencephaly (ORPHA:93924, occasional); 1 more
- FCGR3B (Fc gamma receptor IIIb): Neonatal alloimmune neutropenia (ORPHA:464370, occasional)
- SNORD116-1 (small nucleolar RNA, C/D box 116-1): Prader-Willi syndrome (OMIM:176270, occasional)
- STAG2 (STAG2 cohesin complex component): Semilobar holoprosencephaly (ORPHA:220386, frequent); Alobar holoprosencephaly (ORPHA:93925, frequent)
- SNHG14 (small nucleolar RNA host gene 14): Prader-Willi syndrome (OMIM:176270, occasional)
- SIX3 (SIX homeobox 3): Semilobar holoprosencephaly (ORPHA:220386, frequent); Midline interhemispheric variant of holoprosencephaly (ORPHA:93926, frequent); Lobar holoprosencephaly (ORPHA:93924, occasional); 1 more
- TGIF1 (TGFB induced factor homeobox 1): Semilobar holoprosencephaly (ORPHA:220386, frequent); Midline interhemispheric variant of holoprosencephaly (ORPHA:93926, frequent); Lobar holoprosencephaly (ORPHA:93924, occasional); 1 more
- HIVEP2 (HIVEP zinc finger 2): intellectual developmental disorder, autosomal dominant 43 (OMIM:616977, 1/1)
- PSAP (prosaposin): Infantile Krabbe disease (ORPHA:206436, occasional)
